Set: Lung V2 (HLCA)-ann Level 3-B Cell Lineage
Species: Homo sapiens
Database: Enrichr library Azimuth 2023
Set type: marker genes of a cell type
Resource: https://azimuth.hubmapconsortium.org/

Genes (9):
- CD37 (CD37 molecule)
- LTB (lymphotoxin beta)
- MS4A1 (membrane spanning 4-domains A1)
- IGKC (immunoglobulin kappa constant)
- IGHA1 (immunoglobulin heavy constant alpha 1)
- ISG20 (interferon stimulated exonuclease gene 20)
- IGLC2 (immunoglobulin lambda constant 2)
- CORO1A (coronin 1A)
- CD79A (CD79a molecule)
